RO3308757-001
Homo sapiens, Probes & Drugs

Targets (37):
- ABL1 (ABL proto-oncogene 1, non-receptor tyrosine kinase): inhibitor; biochemical pActivity 5.76
- ABL2 (ABL proto-oncogene 2, non-receptor tyrosine kinase): inhibitor; biochemical pActivity 6.29
- ATM (ATM serine/threonine kinase): inhibitor; biochemical pActivity 6.61
- BCR (BCR activator of RhoGEF and GTPase): inhibitor; biochemical pActivity 6.32
- CDK7 (cyclin dependent kinase 7): inhibitor; biochemical pActivity 6.48
- CLK1 (CDC like kinase 1): inhibitor; biochemical pActivity 6.11
- CLK4 (CDC like kinase 4): inhibitor; biochemical pActivity 5.95
- EPHA2 (EPH receptor A2): inhibitor; biochemical pActivity 5.95
- EPHA4 (EPH receptor A4): inhibitor; biochemical pActivity 6.13
- EPHA5 (EPH receptor A5): inhibitor; biochemical pActivity 6.4
- EPHB1 (EPH receptor B1): inhibitor; biochemical pActivity 6.27
- EPHB2 (EPH receptor B2): inhibitor; biochemical pActivity 6.44
- EPHB4 (EPH receptor B4): inhibitor; biochemical pActivity 6.57
- ERCC2 (ERCC excision repair 2, TFIIH core complex helicase subunit): inhibitor; biochemical pActivity 6.62
- FER (FER tyrosine kinase): inhibitor; biochemical pActivity 6.52
- GAK (cyclin G associated kinase): inhibitor; biochemical pActivity 6.36
- GSK3A (glycogen synthase kinase 3 alpha): inhibitor; biochemical pActivity 6.32
- GSK3B (glycogen synthase kinase 3 beta): inhibitor; biochemical pActivity 6.13
- LCK (LCK proto-oncogene, Src family tyrosine kinase): inhibitor; biochemical pActivity 5.91
- MAPK10 (mitogen-activated protein kinase 10): inhibitor; biochemical pActivity 6.05
- MAPK14 (mitogen-activated protein kinase 14): inhibitor; biochemical pActivity 6.35
- MAPK9 (mitogen-activated protein kinase 9): inhibitor; biochemical pActivity 5.99
- MAPKAPK2 (MAPK activated protein kinase 2): inhibitor; biochemical pActivity 6.17
- PAK4 (p21 (RAC1) activated kinase 4): inhibitor; biochemical pActivity 5.78
- PAK6 (p21 (RAC1) activated kinase 6): inhibitor; biochemical pActivity 5.78
- PLK4 (polo like kinase 4): inhibitor; biochemical pActivity 6.02
- PRKAA1 (protein kinase AMP-activated catalytic subunit alpha 1): inhibitor; biochemical pActivity 6.15
- PRKAA2 (protein kinase AMP-activated catalytic subunit alpha 2): inhibitor; biochemical pActivity 5.93
- PTK2 (protein tyrosine kinase 2): inhibitor; biochemical pActivity 6.32
- PTK2B (protein tyrosine kinase 2 beta): inhibitor; biochemical pActivity 6.34
- RET (ret proto-oncogene): inhibitor; biochemical pActivity 6.06
- RPS6KA6 (ribosomal protein S6 kinase A6): inhibitor; biochemical pActivity 6.22
- SIK2 (salt inducible kinase 2): inhibitor; biochemical pActivity 6.09
- TNK1 (tyrosine kinase non receptor 1): inhibitor; biochemical pActivity 6.75
- TNK2 (tyrosine kinase non receptor 2): inhibitor; biochemical pActivity 6.64
- ULK1 (unc-51 like autophagy activating kinase 1): inhibitor; biochemical pActivity 5.81
- YES1 (YES proto-oncogene 1, Src family tyrosine kinase): inhibitor; biochemical pActivity 6.09
